Vascular smooth muscle cells, bone marrow
Homo sapiens, Human Reference Atlas ASCT+B tables

Located in: Bone marrow
Organ: bone marrow

Gene markers (3):
ACTA2, MYH11, RGS5
